Organism: Homo sapiens
Source: miEAA, miRTarBase mature

microRNAs (32):
- hsa-miR-96-5p
- hsa-miR-190a-3p
- hsa-miR-1277-5p
- hsa-miR-3650
- hsa-miR-4297
- hsa-miR-593-5p
- hsa-miR-5571-5p
- hsa-miR-215-5p
- hsa-miR-4666b
- hsa-let-7a-3p
- hsa-miR-5001-3p
- hsa-miR-6778-3p
- hsa-miR-4722-3p
- hsa-miR-1271-5p
- hsa-miR-6867-5p
- hsa-miR-411-3p
- hsa-miR-5011-5p
- hsa-miR-6814-5p
- hsa-miR-4495
- hsa-miR-1976
- hsa-miR-379-3p
- hsa-miR-6747-3p
- hsa-miR-380-3p
- hsa-miR-122-3p
- hsa-miR-150-5p
- hsa-miR-4497
- hsa-miR-4517
- hsa-miR-183-5p
- hsa-miR-5581-5p
- hsa-miR-4279
- hsa-miR-192-5p
- hsa-miR-6727-3p

microRNA set: MIPOL1
